Set: selective autophagy (GO:0061912)
Species: Drosophila melanogaster
Database: FlyEnrichr library GO Biological Process GeneRIF Predicted zscore
Set type: genes predicted for the term from their co-expression with genes already linked to it

Genes (54):
v Thor Ilp2 cer eas PGRP-LC Rtnl1 Gba1b svp speck Acsl daw DNaseII Nha2 Rab3 Lpin Pde6 Desat1 HDAC6 Nep3 Lip4 Oda PKD Tps1 pug
shd Sdc Rim2 Gpdh1 dsb Idgf4 nec tsl LpR1 Indy Pdxk Spn42Da Amph mxt Ilp6 AkhR GNBP3 Spn42Dd fbl gzl Dif Syt4 Pdp1 tau Sesn
cry modSP mino fon
